negative regulation of ruffle assembly
Gallus gallus, Gene Ontology annotations

Any process that stops, prevents or reduces the frequency, rate or extent of ruffle assembly.

Identifier: GO:1900028
Synonyms: down regulation of membrane ruffle formation; down regulation of membrane ruffling; negative regulation of membrane ruffle formation; negative regulation of membrane ruffling
Parent terms: is a negative regulation of plasma membrane bounded cell projection assembly; is a regulation of ruffle assembly
Regulates: negatively regulates ruffle assembly
Aspect: biological process
Evidence codes: IBA biological aspect of ancestor; IEA electronic annotation

Genes annotated directly (4):
- ARHGAP24 (Rho GTPase activating protein 24): involved in, IBA
- KANK1 (KN motif and ankyrin repeat domains 1): involved in, IEA
- PFN2 (profilin 2): involved in, IEA
- STAP1 (signal transducing adaptor family member 1): involved in, IEA
